# Maffucci syndrome

Organism: Homo sapiens
Source: Enrichr library Rare Diseases AutoRIF Gene Lists
Set type: genes associated with a disease
Resource: https://amp.pharm.mssm.edu/geneshot/

Genes (85):
AIDA, ALK, ALPL, ANKS1B, APC, ARC, ATRX, BCR, BLM, C6, CAST, CD34, CD40, CD40LG, CDK4, CHEK2, CLTC, COL2A1, D2HGDH, DICER1, DLK1, DLL1, DROSHA, EP300, EXT1,
EXT2, FGFR3, FH, FOXL2, GALE, GAN, GLI2, HOXB2, HOXB5, HOXC8, IDH1, IDH2, IHH, IKZF1, JAG1, JUNB, KRAS, MAK, MAL, MALL, MARCO, MEN1, MSC, MTR, MUC1,
NF1, NIPBL, NPM1, PALM, PIK3CA, PIK3CD, POLI, POMC, POR, POU5F1, PPFIBP1, PRKG1, PRL, PTEN, PTGS2, PTH, PTH1R, PTHLH, PTPN11, PTPRF, RB1, RECQL4, RET, RPS6, SDHA,
SDHB, SDHC, SDHD, SLC26A2, SMO, SOX9, STS, TP53, TRIO, WRN
